voluntary musculoskeletal movement
Sus scrofa, Gene Ontology annotations

The movement of an organism or part of an organism using mechanoreceptors, the nervous system, striated muscle and/or the skeletal system that can be controlled at will.

Identifier: GO:0050882
Parent terms: is a musculoskeletal movement
Aspect: biological process
Evidence codes: IEA electronic annotation

Genes annotated directly (2):
- MAP1A (microtubule associated protein 1A): involved in, IEA
- VTI1A (vesicle transport through interaction with t-SNAREs 1A): involved in, IEA
